protein dimerization activity
Gallus gallus, Gene Ontology annotations

The formation of a protein dimer, a macromolecular structure consists of two noncovalently associated identical or nonidentical subunits.

Identifier: GO:0046983
Parent terms: is a protein binding
Child terms with annotated genes: protein homodimerization activity (432); protein heterodimerization activity (180)
Aspect: molecular function
Further genes annotated only to more specific terms: 532
Evidence codes: IEA electronic annotation; ISS sequence or structural similarity; NAS non-traceable author statement

Genes annotated directly (4):
- CDH11 (cadherin 11): enables, NAS PMID:17562872
- HINTLA10 (HINT like A10): enables, NAS PMID:11029061
- HSP90AB1 (heat shock protein 90 alpha family class B member 1): enables, IEA; ISS
- STAT3 (signal transducer and activator of transcription 3): enables, ISS

Genes annotated directly: enables, IEA (158):
A0A8V0XME4, A0A8V0XWH3, A0A8V0XXN0, A0A8V0YCN1, A0A8V0YNT0, A0A8V0ZAS3, A0A8V0ZEX7, A0A8V0ZG44, A0A8V0ZXX8, A0A8V1AAU9, ADD2, AHR1A, AHR1B, AHR2, AHRR, AIFM1, ANO1, ANO3, ANO4, ANO5, ANO6, ANO9, ARNT, ARNT2, ARNTL,
ARNTL2, ASCL1, ASCL2, ASCL4, ASMT, ASMTL, ATOH1, ATOH7, ATOH8, BHLHA15, BHLHA9, BHLHE22, BHLHE23, BHLHE40, BHLHE41, BTRC, CLOCK, DSG2, E2F1, E2F2, E2F3, E2F4, E2F5, E2F6, EPAS1,
FBXW11, FERD3L, GRM7, HAND1, HAND2, HES1, HES4, HES5B, HES6, HESC, HEY1, HEY2, HEYL, HIF1A, HNF1A, HPS1, HPS4, ID1, ID2, ID3, ID4, IL10, LOC107051857, LOC112532818, LOC121108224,
MAX, MEF2A, MEF2B, MEF2C, MEF2D, MESP1, MESP2, MGA, MITF, MLXIP, MLXIPL, MNT, MSC, MSGN1, MXD1, MXD3, MXD4, MXI1, MYC, MYCL, MYCN, MYF5, MYF6, MYOD1, MYOG,
NARS, NCOA1, NCOA2, NCOA3, NEUROD1, NEUROD2, NEUROD4, NEUROD6, NEUROG1, NEUROG2, NHLH1, NHLH2, NPAS2, NPAS3, NPAS4, NSMCE1, OLIG2, OLIG3, PASD1, PDCD6, PEF1, POLR1C, POLR1D, POLR2C, POLR2J,
PTF1A, RILP, RILPL1, RILPL2, SCX, SIM1, SIM2, SLC4A11, SREBF1, SREBF2, SRF, ST13, TAL1, TAL2, TCF12, TCF15, TCF21, TCF24, TCF3, TCF4, TCFL5, TFAP4, TFEB, TFEC, THAP12,
TWIST1, TWIST2, TWIST3, USF1, USF3, ZBED1, ZBED4, ZNF618
